Organism: Homo sapiens
Source: Enrichr library Rummagene signatures
Set type: gene sets mined from supplementary tables of open-access papers
Resource: https://rummagene.com/

Labelled up (1000):
AACS ABCA7 ABCB1 ABCC6 ABCE1 ACAT2 ACBD6 ACKR3 ACLY ACOT11 ACOT7 ACOX3 ACP3 ACSL3 ACTA1 ACTA2 ACTC1 ACTG2 ACTN1 ACTN4 ACVR1 ADAM17 ADAM23 ADAMTS17 ADAMTS18
ADAMTS6 ADAMTS7 ADD3 ADGRE2 ADGRE5 ADGRL2 ADPRH ADRA1B AGBL4 AGRN AHI1 AJAP1 AJUBA AKAP12 AKAP5 AKT1 ALG10 ALG10B AMOTL2 ANGEL2 ANGPTL2 ANK3 ANKRD1 ANKS1A ANO4
ANO5 ANXA2 ANXA2P2 AP1B1 AP1S3 AP2M1 APCDD1 APEH API5 APMAP APOE AREL1 ARHGDIG ARHGEF26 ARL13B ARL6IP5 ARSB ARSI ARSJ ASCL4 ASS1 ATF1 ATF4 ATN1 ATP10D
ATP13A2 ATP1B1 ATP2C2 ATP6V0E2 ATP7B ATRAID AUNIP AXIN2 B3GALNT1 B4GALNT4 B4GALT1 BACE2 BAG6 BAMBI BCAM BCAR1 BCL11A BCLAF1 BMP4 BMP5 BMP7 BMPER BOK BORCS7 BPGM
BRSK1 BSG BTF3 BTF3L4 C1QL4 C5 CA3 CA8 CACNA1H CACNB3 CAD CADM1 CADM2 CADM4 CALR CALU CAMK1D CAMSAP1 CAP2 CAPS2 CARMIL1 CARMIL2 CAV1 CAV2 CBFA2T3
CBLN1 CCDC107 CCDC112 CCDC125 CCDC126 CCDC175 CCDC32 CCDC40 CCDC50 CCDC80 CCDC88A CCN1 CCN2 CCND1 CCNJL CCR6 CD151 CDC14A CDC42EP3 CDC50A CDH1 CDH11 CDH2 CDH24 CDH3
CDH4 CDH6 CDX2 CDYL CEACAM3 CEACAM4 CELSR1 CEMIP2 CEP128 CERS6 CES1 CES1P1 CGGBP1 CHD3 CHRAC1 CHRM2 CHST15 CKB CKLF CLCN4 CLCNKA CLCNKB CLDN6 CLIP2 CLPTM1L
CNIH2 CNN1 CNOT3 CNPY4 CNTN1 CNTNAP3 CNTNAP3B CNTNAP3C CNTRL COL10A1 COL14A1 COL17A1 COL18A1 COL1A1 COL26A1 COL3A1 COL5A1 COL9A3 COMMD2 COMT COTL1 COX20 CPPED1 CPT1C CRABP2
CREB5 CREG2 CRELD2 CRH CRHBP CRISPLD1 CRISPLD2 CS CSNK1A1 CSRNP1 CSRP1 CSRP2 CTSF CTSL CTSV CUX1 CXCL12 CXCL14 CYBA CYP24A1 CYP4V2 CYTH2 CYYR1 DAAM1 DACH1
DACT1 DAPK3 DBN1 DCBLD1 DCLK2 DCN DCT DDX18 DDX5 DENND2D DENND6A DERL1 DHTKD1 DHX30 DIS3L DLC1 DLGAP1 DLGAP2 DLGAP4 DLX2 DMRT2 DNAAF19 DNAAF9 DNAH11 DNAH6
DNAJC1 DND1 DNM1 DOCK8 DOK4 DOK5 DPF1 DPF2 DPH3 DPH3P1 DPP10 DPP3 DRD2 DSC3 DSCAM DSEL DTD2 DUSP14 DUSP4 DVL2 EBP ECH1 EDIL3 EEF1A2 EFNA2
EFNA5 EFR3B EGFL7 EHD1 EID2 EIF4G2 ELAVL2 ELMOD1 ELN EMC1 EMC10 EML1 EN1 ENC1 ENDOD1 ENTPD4 EOGT EPB41L3 EPDR1 EPHA2 EPHA8 EPHB2 ERC1 ERICH1 ERP27
ERRFI1 ESYT1 ETV3L EYA2 FAABTP FAAH FADS1 FADS2 FAM117B FAM20A FAM217B FARP1 FASTKD5 FAT3 FBLIM1 FBXW4 FBXW8 FERMT2 FGF9 FGGY FHL2 FHOD3 FIGNL1 FILIP1L FLNA
FMO1 FNDC3A FOXA1 FOXN3 FOXO1 FRMD4B FRMD6 FSCN1 FSD1 FSIP2 FUT9 GABPA GABRP GADD45B GALNS GALNT10 GALNT13 GALNT6 GANAB GAPDH GAS2L1 GASK1B GATM GCNT2 GDF6
GDNF GGA2 GJA1 GLI2 GLIPR1 GMPPB GNAI1 GNAT3 GNG4 GOLIM4 GOSR2 GOT2 GPC2 GPC6 GPR153 GPRIN1 GPRIN3 GPX3 GRHL2 GRIK1 GRIN3A GRIP1 GRPR GSR GUCY1A1
H3-3A H3-5 HACD1 HACD3 HAPLN4 HDX HECTD2 HEPH HES3 HES6 HHIP HLTF HMCN1 HMCN2 HMGA2 HMGB1 HMGN1 HNMT HNRNPUL1 HOMER1 HOMER3 HOXA3 HP1BP3 HPGD HPS5
HSD17B12 HSP90B1 HSP90B2P HSPA13 HSPA2 HSPA5 HSPB8 HTR2C HTR7 HTRA1 HYAL2 HYOU1 IAH1 ICAM5 IFNAR2 IGDCC3 IGFBP2 IGFBP3 IGFBP7 IKBIP IL20RA IQCJ-SCHIP1 IRAK1 IRS1 IRS2
IRX1 IRX2 ISL1 ITGA4 ITGA9 ITGAV ITGB2 ITGB5 ITGB6 ITM2C ITPR2 IVNS1ABP JPH1 JUN KANK1 KATNBL1 KCNJ13 KCNJ15 KCNJ8 KCNMA1 KCNMB4 KCNN1 KCNN4 KCNS1 KCNT2
KCTD10 KCTD17 KHDRBS3 KIAA1191 KIAA1549L KIAA1614 KIF1A KIF26B KIF5C KIRREL1 KLC1 KLC2 KLHL9 KRR1 KTN1 L1TD1 L3MBTL4 LAMC1 LASP1 LATS2 LCTL LDAF1 LDLR LDLRAD4 LEFTY2
LEPROTL1 LGR6 LIMA1 LIMD2 LIMK2 LIMS1 LIMS2 LIN28B LLPH LMAN2 LMNB2 LMO1 LMO2 LMO4 LMO7 LOX LOXL1 LOXL2 LPGAT1 LRFN4 LRRC4 LRRC8A LRRN1 LTBP1 LUZP2
LYPD1 MAK16 MAMDC2 MAML2 MAN2B1 MANEA MANF MAP3K1 MAP4K3 MAP4K4 MAP4K5 MAPK6 MAPK8IP1 MAPRE1 MARCKS MARCKSL1 MASTL MCM2 MCM4 MDGA2 MEF2C MEGF9 MEX3C MFAP2 MFN1
MICAL1 MICOS10-NBL1 MIOS MKRN2 MLLT11 MME MMP10 MMP17 MMP2 MMP9 MOB3B MPDZ MPZL1 MRC2 MSANTD3 MSI2 MSRB3 MTOR MYCL MYCLP1 MYH14 MYH15 MYL6 MYL9 MYO19
MYOM2 MYORG MYOZ1 NAB1 NABP2 NAGA NALF1 NAV2 NBL1 NCAM1 NCS1 NDN NDNF NDST1 NDUFS5 NES NETO2 NEXN NFATC2 NFIB NGRN NHSL1 NIPA2 NISCH NKAIN1
NKAIN4 NKD1 NLGN2 NLN NME3 NME4 NOC4L NOL4 NOMO1 NOMO2 NOMO3 NOTCH3 NOTCH4 NOTUM NOX4 NPAS4 NPC2 NPHP3 NPTN NREP NSMCE1 NT5DC2 NT5E NUAK1 NUMBL
NUP88 NXF1 NXPH2 OCA2 ODAPH OGG1 ORMDL1 OSBPL9 OTUD3 OTX1 OXR1 PACSIN2 PALLD PBX1 PBXIP1 PCDH17 PCDH7 PCDH9 PCDHA10 PCDHB3 PCDHB5 PCDHGA6 PCDHGA8 PCDHGB4 PCGF3
PCP4 PCSK7 PDCL PDE3B PDE4D PDE9A PDGFC PDGFD PDIA2 PDIA3 PDIA4 PDIA6 PDLIM2 PDLIM7 PDPN PDZRN3 PEG3 PENK PFKFB3 PFN2 PGAM1 PGAM4 PGAM5 PGD PHLDB2
PIEZO1 PIEZO2 PIGT PIGW PIGX PIK3R1 PITRM1 PITX1 PITX2 PIWIL2 PKIA PKIB PKP2 PKP3 PLCB3 PLCXD2 PLD3 PLD6 PLEKHA7 PLEKHG1 PLEKHG2 PLOD1 PLTP PLXDC2 PMEPA1
PNMA1 POGLUT3 POPDC2 PORCN POSTN PPIC PPP1R14B PPP2R2B PPP6R3 PRDM5 PRKAB1 PRKD3 PROS1 PRRG3 PTER PTHLH PTK7 PTPN14 PTPRD PTPRS PTPRZ1 PWWP3B PYGO1 RAB15 RAB20
RAB22A RAB34 RAB39B RAD21 RAF1 RANBP17 RANBP2 RASA3 RASEF RASGRF2 RASGRP1 RASL11A RASL12 RBM38 RBMS1 RCBTB2 RCN3 RDH11 RELN RGS2 RHBDD1 RHOB RHOBTB3 RIOX2 RIT1
RND3 RNF10 RNF212 RNF217 RNF4 ROBO1 ROBO2 ROR1 RPN2 RPRD1B RSPO1 RSPO3 RTN1 RTN4R RUNX1 RUNX1T1 RWDD2B RYR3 SACS SAMD1 SAMD3 SANBR SAR1B SBK1 SCAMP5
SCHIP1 SCUBE3 SDC2 SDK1 SDSL SEC24D SEMA3A SEMA3C SEMA3D SEPTIN3 SERP2 SERPINH1 SERTAD4 SF3A1 SF3B4 SH3GL1 SH3RF1 SIPA1L2 SKIL SLC15A4 SLC16A10 SLC16A14 SLC16A9 SLC1A6 SLC22A17
SLC24A3 SLC25A25 SLC25A4 SLC25A48 SLC27A4 SLC37A3 SLC39A3 SLC3A2 SLC43A3 SLC44A2 SLC4A8 SLC6A11 SLC6A8 SLC7A1 SLC7A11 SLC7A5 SLC8A1 SLCO2A1 SLFN11 SLFN12 SLFN12L SLFN13 SLITRK6 SMAD3 SMAD7
SMARCD1 SMCHD1 SMPDL3B SMURF1 SMYD3 SNCAIP SNRK SNRPN SNURF SORCS1 SORT1 SOST SOX15 SP4 SPARCL1 SPATS2 SPINT2 SPOCK1 SPOCK3 SPRY2 SPSB1 SPTBN2 SPTBN5 SRF SRR
SRRM4 SRSF6 SSC5D SSR4 ST3GAL5 ST6GALNAC3 STC1 STIM2 STK39 STN1 STOM STON2 STRBP STRN4 STX6 SUCO SULF2 SUMF2 SUSD4 SVIP SVOPL SYCP2 SYDE1 SYNPO2 SYT1
SYT11 TAB2 TADA3 TAFA5 TAGLN TBC1D16 TBC1D9B TCF3 TCF4 TCF7L2 TCIM TCTN1 TDG TDRD3 TEAD1 TEAD2 TENM2 TENM3 TFAP2B TFRC TGFB3 TGIF1 THBS1 THUMPD3 TIMM23
TIMM23B TLE2 TLE5 TLN2 TLR3 TM6SF2 TMCO4 TMED9 TMEFF2 TMEM117 TMEM121B TMEM132A TMEM132C TMEM158 TMEM200A TMEM200C TMEM266 TMEM51 TMPO TMPRSS11F TMTC1 TMX3 TMX4 TNFRSF12A TNFRSF19
TNS3 TOM1L2 TPM1 TPM2 TPM4 TRIM58 TRIM6 TRPC5 TRPM3 TRPS1 TSHZ2 TSLIG1 TSPOAP1 TSPYL5 TTC27 TTC32 TTC38 TTC9 TUBB TUBB3 TUBG1 TWF1 TWSG1 TXNDC15 UBB
UBE2J1 UBE2L3 UBE2L5 UBIAD1 UBL4A UBXN2A UCHL1 UFL1 UGP2 UHRF1 USB1 USP12 USP39 USP5 UTP18 UTY VASH1 VASH2 VASN VCL VEPH1 VGF VGLL3 VGLL4 VPS45
VSTM2L VWA3A VWC2 WASF1 WBP1 WLS WNT10A WNT3 WNT4 WNT6 WNT7B WWC2 WWTR1 XDH XKR4 XPR1 YWHAZ ZAR1L ZBTB1 ZBTB40 ZC2HC1A ZCCHC12 ZCCHC18 ZFAND3 ZFHX4
ZFYVE16 ZIK1 ZMIZ1 ZMYND11 ZNF107 ZNF208 ZNF280B ZNF280D ZNF365 ZNF385B ZNF471 ZNF48 ZNF493 ZNF513 ZNF521 ZNF600 ZNF618 ZNF641 ZNF667 ZNF670 ZNF729 ZNF880 ZNF91 ZNF99 ZNRF3

Gene list: PMC10117161-hmg-2022-ce-00614 Hernandez Supp Table 1 ddac303.xlsx-Gene lists-iBMEC Up
Study: PMC10117161
